Gene set: HCC1954 siRNF40 DN (72hrs KD)
Species: Homo sapiens
Database: Enrichr library Enrichr Users Contributed Lists 2020
Set type: gene lists contributed by users
Resource: https://maayanlab.cloud/Enrichr

Genes (290):
CPA4, KRT6A, PRICKLE1, MTG1, GSTA5, COMT, SLC25A23, TESK2, MAP9, MBTPS2, GPR39, TMEM25, HOMER2, IRX3, TMEM141, ROBO1, SYTL1, MYO7B, MAF, INSIG1, DDHD1, HTRA2, FLRT2, LCA5, MRPS30,
MTMR11, TRIM6, RPS6KA4, TXNDC17, MLF1, PEX11A, MMP2, FADS3, SLC9A6, TMX4, PGRMC2, LIMK2, HCFC2, DISP1, SLITRK6, NFKBIE, MAGT1, POLR2J, ALPK1, PLA2G12A, TMEM116, MSTO1, TCEAL3, TMEM144, HSD17B4,
FGFBP1, OVOL2, MIR205HG, STON2, PGM1, BLNK, EEF1E1, TLCD1, CASP14, TMEM134, DKK1, MAPRE1, PHTF2, TBC1D8B, PAIP2B, TFPI, NTPCR, SYT12, ENOX2, RARRES1, KCTD3, TCEAL1, DNAH14, SH3TC1, POLR2J2,
SCEL, PKD1L2, KRT6C, SLC35G1, IDH2, ECHDC1, VAV3, ANGEL1, TMEM40, MRPS6, ODC1, SLC16A4, ARRDC3, SGPP1, RCSD1, GCFC2, SEMA3C, TMC7, CPVL, SYT8, ARL4C, FAM13A, ARHGEF9, AHI1, ACAA2,
TM7SF2, MINPP1, EXOSC4, NMNAT1, GABRE, TRIL, KRT5, CLCA2, NNMT, SGCE, TCEAL5, KRT6B, MSRB2, RRAGA, DYNLL1, CENPM, TTLL7, MT2A, MIPEP, ATP10D, TATDN3, ALDH3A2, ELOVL4, LYSMD2, HSD17B7,
CABYR, COMMD8, TNNI2, DARS2, CNTN1, TMEM38B, POLR2J3, CROT, PLEKHH2, SEC23A, KDM1B, ROCK1, STAT4, CCL2, C1QTNF6, PRR7, SLC44A5, PKIB, NFU1, CDH11, FLRT3, UST, VSNL1, TGM1, SPTLC1,
HSPB8, CYP4B1, SPRYD4, MED28, CDCA3, MAP2, SLC44A1, RRAS2, CAV1, AIDA, PPM1N, MAN1A1, PRMT6, RPN2, AKR1C1, FIGN, ANKRD22, GSTA1, KRT4, GCH1, AKR1C3, AKR1B10, ARV1, GLIPR1, BLVRB,
VAPA, CHPT1, ENTPD3, BNIP1, GALNT6, RNASE1, KIAA0319, PRKACB, CHST11, MT1X, TMEM45B, KRT86, SLC2A12, SLC31A2, GJA5, TUBA1A, TMEM139, TFAM, PDGFC, SLC1A3, DPAGT1, PADI3, P2RY2, SMPDL3B, GALT,
AKR1C4, SLC6A16, TSPAN1, CCNH, GSTA2, CD59, PHEX, UBE2E3, FGFR2, PLCD1, ZNF488, SASH1, HEMK2, ZSCAN22, SWT1, AQP3, HPGD, PMVK, ZSWIM3, CUEDC2, PDCD5, ACTR1B, MGAM, ELAC1, SULT2B1,
RNFT1, FADS2, ELOVL7, NRSN2, ANO10, TMEM168, GOPC, CHCHD10, KCTD1, THTPA, CDA, SOX2, OTUB2, AKR1C2, PTER, MPI, ZNF467, GPX2, FBXL17, GPR155, AKAP5, ENPP5, RAB28, MANSC1, EMG1,
S100A4, S100A10, PROM2, SERPINA3, SLC9B2, CCDC83, THAP7, MOB3A, CDC42EP4, UCP2, GSTA3, LGALSL, STARD4, SPOCK1, GLRB, TIMELESS, ALOX15, SRXN1, GEMIN2, CAMK2D, CLEC7A, S100A2, PFN2, MOCS1, PTGS1,
SPTSSB, TSPAN8, STRA6, AKR1B15, ITGA4, GM2A, FAM114A2, GGT6, ZBTB7C, RPL22L1, HHAT, RSPH1, CERS4, B9D1, LIPA
